# RP11-341G5.3

Organism: Homo sapiens
Source: miEAA, NPInter mature

microRNAs (1):
- hsa-miR-106a-3p
